# hsa-miR-639

Organism: Homo sapiens
Source: Enrichr library miRTarBase 2017
Set type: experimentally supported targets of a microRNA
Resource: http://mirtarbase.mbc.nctu.edu.tw/

Genes (9):
- SAMTOR (S-adenosylmethionine sensor upstream of mTORC1)
- CREBRF (CREB3 regulatory factor)
- MARK2 (microtubule affinity regulating kinase 2)
- METTL21A (methyltransferase 21A, HSPA lysine)
- YPEL4 (yippee like 4)
- FOXC1 (forkhead box C1)
- CDKN1A (cyclin dependent kinase inhibitor 1A)
- BET1L (Bet1 golgi vesicular membrane trafficking protein like)
- ZNF268 (zinc finger protein 268)
